Gene list: cyclic-nucleotide phosphodiesterase activity
Species: Homo sapiens
Database: Harmonizome dataset GO Molecular Function Annotations 2015
Description: Catalysis of the reaction: a nucleoside cyclic phosphate + H2O = a nucleoside phosphate. (Gene Ontology, GO_0004112)
Link: http://amigo.geneontology.org/amigo/term/GO:0004112
Set type: molecular function

Genes (25):
PDE4B, PDE4C, PDE3B, PDE6H, CNP, PDE9A, PDE4A, PDE8A, PDE6D, PDE4D, PDE6B, PDE7B, PDE1C, PDE7A, PDE1A, PDE2A, PDE3A, PDE6G, PDE11A, PDE6A, PDE6C, PDE5A, PDE10A, PDE8B, PDE1B
